GO term: phage shock
Species: Escherichia coli K-12
Database: Gene Ontology annotations
Description: A response by bacterial cells to a variety of stresses including filamentous phage infection, mislocalization of envelope proteins, extremes of temperature, osmolarity or ethanol concentration, and the presence of proton ionophores such as carbonylcyanide m-chlorophenylhydrazone (CCCP), that involves expression of the phage shock protein operon, and acts to protect the bacterial cells from damage.
Identifier: GO:0009271
Parent terms: is a response to stress
Aspect: biological process
Evidence codes: IBA biological aspect of ancestor; IEA electronic annotation; IEP expression pattern

Genes annotated directly (4):
- pspG (phage shock protein G): acts upstream of or within, IEP PMID:15485810
- pspB (phage shock protein B): involved in, IEA
- pspA (phage shock protein A): acts upstream of or within, IEP PMID:2105503 | involved in, IBA
- pspD (phage shock protein D): acts upstream of or within, IEP PMID:1712397
